# cell cleavage variant emb

Organism: Caenorhabditis elegans
Source: WormBase phenotype annotations

Variations that disrupt stereotypical embryonic cleavage patterns (such as cleavage rate, division axes or asymmetric division).

Genes whose perturbation gives this phenotype (8):
- cyk-3 (Ubiquitin carboxyl-terminal hydrolase cyk-3): (RNAi) WBPaper00004933
- lin-5 (Spindle apparatus protein lin-5): (RNAi) WBPaper00032910
- mus-101 (BRCT domain-containing protein): (allele) WB:WBVar00000351
- par-1 (Serine/threonine-protein kinase par-1): (allele) WBPaper00001032
- par-2 (RING-type domain-containing protein): (allele) WBPaper00001032; (allele) WB:WBVar00088022
- par-3 (PDZ domain-containing protein;Partitioning defective protein 3): (allele) WBPaper00001032
- par-4 (Serine/threonine-protein kinase par-4): (allele) WBPaper00001032
- par-5 (14-3-3 domain-containing protein;14-3-3-like protein 1): (allele) WBPaper00005079

Identifier: WBPhenotype:0001642
Parent terms: is a cell cleavage variant
